UDP-N-acetylglucosamine-dolichyl-phosphate N-acetylglucosaminephosphotransferase activity
Homo sapiens, Gene Ontology annotations

Catalysis of the reaction: UDP-N-acetyl-D-glucosamine + dolichyl phosphate = UMP + N-acetyl-D-glucosaminyl-diphosphodolichol.

Identifier: GO:0003975
Synonyms: UDP-N-acetylglucosamine-dolichyl-phosphate N-acetylglucosamine-1-phosphate transferase activity
Parent terms: is a phosphotransferase activity, for other substituted phosphate groups
Aspect: molecular function
Evidence codes: EXP inferred from experiment; IBA biological aspect of ancestor; IDA direct assay; IEA electronic annotation; IMP mutant phenotype; TAS traceable author statement

Genes annotated directly (1):
- DPAGT1 (dolichyl-phosphate N-acetylglucosaminephosphotransferase 1): enables, IMP PMID:12872255; IDA PMID:29459785; EXP PMID:30388443; IDA PMID:8179616; 4 more
